Organism: Homo sapiens
Source: Enrichr library Orphanet Augmented 2021
Set type: genes associated with a disease
Resource: http://www.orphadata.org/

Genes (101):
OSBPL1A, BRD10, MIPOL1, FGD4, CCDC186, ASAH1, KIF13A, ABCA1, FGD6, TMCC1, LPP, FAM20A, ATP9B, MTMR10, ZYG11B, HOOK3, SORT1, REPS2, SIPA1L2, CHD9, PLEKHA5, APC, HNMT, CACUL1, ACOX1,
ZC3H6, RAPGEF2, MAFB, VPS8, RNF141, CCDC149, ARPIN, TBC1D8, RNF130, HIPK3, MAML3, KLHL24, EVI5, DMXL2, FBXL5, IRAG1, FNIP2, KANSL1L, LRRC4, ARHGEF10L, FRMD4B, STX7, CLMN, SESTD1, DOP1A,
GAB1, USF3, AKAP9, SPATA6, BRWD1, FRK, BLTP1, FRY, RALGAPA2, SNX13, HEATR5A, SLC8A1, COBLL1, PCMTD1, FCHO2, FOXO3, PDK4, WDFY3, SOD2, GASK1B, PPP1R12B, RC3H1, INTU, TAOK1, GNAQ,
PLXDC2, SBF2, ZNF91, KIAA0232, SULT1B1, DOCK4, CPEB4, KCNJ2, PLEKHA1, MINDY2, RIN2, DIP2C-AS1, DICER1, SHROOM4, CDKL5, ZNF106, PPM1L, SNX27, DOCK5, BCLAF3, USP8, UBN2, BAZ2B, ZNF652, ZFYVE16,
KIF1B

Gene list: Charcot-Marie-Tooth disease type 4H ORPHA:99954
